Relations of Homo sapiens GTF2IRD1 in curated interaction databases, through Pathway Commons

GTF2IRD1 interacts with AASDHPPT (BioGRID) [PMID 33961781]; ABL1 (IntAct) [PMID 17474147]; ACE2 (BioGRID) [PMID 37499664]; ADORA2B (BioGRID) [PMID 33961781]; AKNAD1 (IntAct/BioGRID) [PMID 28514442]; ALMS1 (IntAct/BioGRID) [PMID 26275350]; ATF7IP (IntAct/BioGRID) [PMID 26275350]; ATG9B (BioGRID) [PMID 33961781]; ATP2C1 (BioGRID) [PMID 26275350]; BAG6 (IntAct/BioGRID) [PMID 26496610]; BRCA1 (BioGRID) [PMID 25184681]; CBX1 (IntAct/BioGRID) [PMID 26275350]; CBX3 (IntAct/BioGRID) [PMID 26275350]; CBX5 (IntAct/BioGRID) [PMID 26275350]; CCDC6 (BioGRID) [PMID 35384245]; CDK20 (HPRD) [PMID 18508765]; CRAMP1 (BioGRID) [PMID 33961781]; DCAF15 (BioGRID) [PMID 31452512]; DCAF6 (IntAct/BioGRID) [PMID 26275350]; DKKL1 (BioGRID) [PMID 33961781]; EOLA1 (BioGRID) [PMID 33961781]; EXOSC4 (BIND/IntAct/BioGRID/HPRD) [PMID 15231747]; FBXW11 (BioGRID) [PMID 25515538, 33961781]; FGF1 (BioGRID) [PMID 33961781]; FGF4 (BioGRID) [PMID 33961781].
GTF2IRD1 interacts with FGFR4 (IntAct/BioGRID) [PMID 35384245]; GAGE5 (BioGRID) [PMID 33961781]; GORASP2 (IntAct/BioGRID) [PMID 32296183]; GTF2IRD2 (BioGRID) [PMID 33961781]; GTF2IRD2B (IntAct/BioGRID) [PMID 26186194, 28514442]; H4C1 (BioGRID) [PMID 30804502]; H4C11 (BioGRID) [PMID 30804502]; H4C12 (BioGRID) [PMID 30804502]; H4C13 (BioGRID) [PMID 30804502]; H4C14 (BioGRID) [PMID 30804502]; H4C15 (BioGRID) [PMID 30804502]; H4C16 (BioGRID) [PMID 30804502]; H4C2 (BioGRID) [PMID 30804502]; H4C3 (BioGRID) [PMID 30804502]; H4C4 (BioGRID) [PMID 30804502]; H4C5 (BioGRID) [PMID 30804502]; H4C6 (BioGRID) [PMID 30804502]; H4C8 (BioGRID) [PMID 30804502]; H4C9 (BioGRID) [PMID 30804502]; HDAC3 (BIND/BioGRID/HPRD) [PMID 12239342, 16055724]; HNRNPD (IntAct/BioGRID) [PMID 26496610]; HNRNPL (BioGRID) [PMID 28611215]; HOMEZ (IntAct) [PMID 26275350]; HTRA4 (BioGRID) [PMID 26275350]; IFNA1 (BioGRID) [PMID 33961781].
GTF2IRD1 interacts with IFNA13 (BioGRID) [PMID 33961781]; INTS12 (IntAct/BioGRID) [PMID 26275350]; ISG15 (BioGRID) [PMID 33961781]; KIFAP3 (IntAct/BioGRID) [PMID 28514442]; KPNA1 (BioGRID) [PMID 26275350]; KPNA2 (IntAct/BioGRID) [PMID 26275350]; KPNA3 (BioGRID) [PMID 26275350]; KPNA4 (BioGRID) [PMID 26275350]; KRCC1 (BioGRID) [PMID 33961781]; LGALS8 (BioGRID) [PMID 33961781]; LRRIQ1 (IntAct/BioGRID) [PMID 28514442]; MAGEA10 (IntAct/BioGRID) [PMID 26186194, 28514442]; MBD3L1 (IntAct/BioGRID) [PMID 26275350]; MRFAP1L1 (IntAct/BioGRID) [PMID 32296183]; MTPAP (BioGRID) [PMID 33961781]; NOLC1 (IntAct/BioGRID) [PMID 28514442, 33961781]; PCM1 (BioGRID) [PMID 35384245]; PIAS1 (IntAct/BioGRID) [PMID 26275350]; PIAS2 (BIND/BioGRID/HPRD) [PMID 12193603, 26275350]; PIBF1 (BioGRID) [PMID 33961781]; PIP4P2 (BioGRID) [PMID 26275350]; PKP1 (IntAct/BioGRID) [PMID 26275350]; PKP2 (IntAct/BioGRID) [PMID 26275350]; PPP2R2D (IntAct/BioGRID) [PMID 28514442]; PTPRO (BioGRID) [PMID 33961781].
GTF2IRD1 interacts with RET (IntAct/BioGRID) [PMID 35384245]; SDC2 (BioGRID) [PMID 33961781]; SELENOS (BioGRID) [PMID 26275350]; SETD6 (IntAct) [PMID 26275350]; SGTB (IntAct/BioGRID) [PMID 26496610]; SMAD2 (BioGRID) [PMID 16055724]; SMAD3 (HPRD) [PMID 15527767]; SORT1 (IntAct/BioGRID) [PMID 26496610]; SP1 (IntAct/BioGRID) [PMID 26275350]; SPOPL (BioGRID) [PMID 33961781]; SPTLC1 (BioGRID) [PMID 26275350]; SYNCRIP (IntAct/BioGRID) [PMID 26496610]; TMEM168 (BioGRID) [PMID 33961781]; TNP2 (BioGRID) [PMID 33961781]; TOP3B (BioGRID) [PMID 35748872]; TOR1AIP1 (IntAct/BioGRID) [PMID 26496610]; TP53BP1 (IntAct/BioGRID) [PMID 29656893]; TRIM25 (BioGRID) [PMID 29117863]; UBC (BioGRID) [PMID 23314748, 28190767]; ULK3 (BioGRID) [PMID 33961781]; USF1 (BioGRID) [PMID 17846119]; USP20 (BioGRID) [PMID 26275350]; WASF3 (IntAct/BioGRID) [PMID 28514442]; XRCC1 (IntAct/BioGRID) [PMID 26496610]; ZC4H2 (IntAct/BioGRID) [PMID 26275350].
GTF2IRD1 interacts with ZMYM2 (IntAct/BioGRID) [PMID 26275350, 32891193]; ZMYM3 (IntAct/BioGRID) [PMID 26275350]; ZMYM5 (IntAct/BioGRID) [PMID 26275350]; ZNF23 (IntAct/BioGRID) [PMID 28514442]; ZNF382 (BioGRID) [PMID 33961781]; ZNF586 (BioGRID) [PMID 33961781].